Organism: Homo sapiens
Source: GenCC gene-disease validity submissions

Genes (2):
- ZMPSTE24 (zinc metallopeptidase STE24): supportive (autosomal dominant, Orphanet) PMID:16671095
- LMNA (lamin A/C): moderate (semidominant, Ambry Genetics); strong (autosomal dominant, Labcorp Genetics (formerly Invitae)) PMID:12714972 PMID:15317753; supportive (autosomal dominant, Orphanet) PMID:20301300; definitive (autosomal dominant, G2P)

Disease: Hutchinson-Gilford progeria syndrome
Identifier: MONDO:0008310
